Organism: Drosophila melanogaster
Source: FlyEnrichr library GO Biological Process 2018
Set type: genes annotated to a Gene Ontology biological process

Genes (37):
HDAC3, COX4, CG5214, numb, Bap60, MED4, COX5A, osa, Mmp2, MED10, MED31, Etfb, UQCR-14, brat, key, Rel, MED9, MED22, l(2)gl, Snr1, mor, COX7C, wdp, brm, Pez,
pros, polo, mts, Ctr9, tws, MAGE, kto, erm, MED6, EcR, MED27, MED11

Set: negative regulation of stem cell proliferation (GO:2000647)
